Experiment (factor, cell type, genome): GABPA SKNSH HG19
Species: Homo sapiens
Database: ChEA3, ENCODE ChIP-seq library
Content: genes bound by the factor in one ENCODE ChIP-seq experiment

Putative targets (1962):
CCZ1B, TERF2, ALKBH4, DDX53, SLC25A5-AS1, MRPL49, COX6A1, PLPP6, M6PR, TRIM11, TUT1, VPS39, GIN1, KIF22, MRPL27, PRPF18, USP4, TERF1, MAGEB2, PABPC1L, COX8A, AP4B1, ZDHHC21, NAA60, TUFM,
OVCA2, SBDSP1, CHAMP1, DRC3, USP8, EXO1, CTNNBL1, SNX3, EIF3D, JMJD8, WDR18, GNAS-AS1, ATM, PTPN1, DPH7, RRAGA, OS9, SERINC1, SEC61A1, DDX24, SECISBP2, PIGA, ZNF43, BRF2, PTAR1,
LIG4, FBXO43, TOMM70, MIR3175, GINS2, PEX12, BIN3, POLR2F, GON4L, TXLNA, PCID2, ANKS1A, L3MBTL2, MRPS18C, RPS23, MRPL39, ZNF45, ELOC, ZNF492, HSPE1, PEMT, RPL41, DDX47, ZNF610, FTSJ1,
HEATR5B, PIK3R4, TFIP11, CLTC, MRPL28, RFWD3, GLIPR1L2, AAGAB, EEFSEC, DSTYK, ATP5F1C, GABARAPL2, HMG20A, RPL13AP5, FBXO22, SKA1, NDUFV1, ZNF91, ZNF205, BLOC1S5, TMEM79, SENP5, UBXN1, ZNF773, RPL3,
RBBP9, SURF1, ANKRD34A, ZZEF1, TMA7, B4GALT7, WDR31, TRAPPC4, NDUFAF1, PIGF, STRADA, MIR4453, ASXL1, SP110, MRPL17, LRRC58, PFDN2, CYRIB, ENY2, LIN7C, DROSHA, TSNAX, GDI2, POLR2C, CLNS1A,
PRUNE1, SNAPC5, HDHD2, GRPEL2, FBXW8, NFXL1, SPTLC1, KLHL20, RPL13, RPS14, CDC123, STAU1, HSD17B10, USP30, HACL1, MTRF1, ZNF585B, RSF1, TEP1, RPGR, KDM4D, POLG2, PRPF19, ZNF197, CHM,
LMBRD2, IQGAP3, VPS16, NDUFA12, BYSL, SLC5A6, SF3B5, ANKS6, EXT1, MRPL43, ABT1, ARHGDIA, PANX1, TMX3, NUDC, ZNF578, ZNF324B, PSMA5, SEC13, PLEKHA3, TMEM198, RNF121, NARS1, RPAP1, NASP,
ZFAND2A, ZNF724, ERI1, AATF, ZNF79, DPY19L4, NSA2, DR1, MRPL48, ATP6V1D, RAB18, CSNK1G1, ZNF814, SFSWAP, UBE3B, MIEF1, FKBP10, RAD54L, UBR2, GAK, ZNF682, KLHDC4, LTN1, MCRIP1, DIS3L2,
KBTBD4, SLC30A6, CTCF, SLC30A9, MTR, DMWD, SPAG6, CHMP1A, TRIM4, CAGE1, ZNF195, RBM28, ARPC1A, ZNF337, NCSTN, ZNF235, ORC5, TAF1C, LANCL1, SUPT5H, ZNF252P, STX10, ZER1, MORN2, COIL,
NUP107, SCO1, FIBP, TMUB2, COQ3, RBSN, ZNF283, ZNF501, STK36, UBAC1, BABAM1, NGDN, TSNAX-DISC1, ENO1-AS1, PRPF6, BTF3, ETF1, USE1, PRPF38B, DNAH7, MRPS30, WASL, SAR1A, RRN3, PEX11A,
UBR1, MBTPS2, GLT8D1, PDCD11, ATP7A, RNASEH1-DT, IARS2, SENP3, INTS12, TTC33, RRM1, NUCB1, ZNF774, ELP3, SMIM26, USPL1, N4BP2L2, ERBB2, SCRN3, COPS4, RALGAPB, ZSCAN12, TARS2, GFM1, ARPC2,
MOSPD1, BRIX1, TXLNG, HIPK1, RPS19BP1, SF3B1, CCDC152, OLFM1, DDX21, DSCC1, PPP1R15B, CCDC24, MRPL24, MED6, OFD1, PIGT, ALG5, PLD3, MED31, SYCE3, ENOX2, DIDO1, FKBP1A-SDCBP2, COG4, ALKBH3,
CDK5RAP2, CCDC134, NAT14, CLINT1, SDHAF1, CLCN3, SNHG6, BRD9, PML, HNRNPA2B1, SLC39A3, LUC7L, DHX15, RARS2, UBE2J2, TMCO1, SLC25A38, OSBPL7, TMEM167B, EDEM2, MPZL3, ZNF304, UTP3, ZNF569, FRG1BP,
EDEM3, TM2D3, MDN1, APPL1, ZNF595, RGL2, DDX10, TYW2, ARL16, MNAT1, SAXO2, ZNF594, ELAC2, ALG10, MOCS3, LEMD2, FLAD1, ZNF658, NABP2, INTS1, INCENP, MEGF8, DDX46, FBXO46, EBLN3P,
MAGOH, GPKOW, PICALM, ZCRB1, NELFB, MTAP, MEA1, UTP11, PRMT6, NMT1, ARFGAP1, RAD51C, TOR1A, GTF2A2, SDAD1, ZNF211, ZC3H10, MPV17, SLC25A15, CCT6B, ZFYVE1, PLK4, RAB2A, SNHG11, POLR2G,
ATF6, MRPL12, CDCA8, PTCD2, NSMCE4A, ERCC4, HJURP, DPH3, PATZ1, BPNT2, TRIM44, YKT6, ZNF419, GEN1, DBNL, U2SURP, SSBP1, SYS1, XRN2, TMEM41B, ANAPC11, ZCCHC7, PCYT1A, AVL9, PRP4K,
HPS6, COPG2, ZNF22, RPSA, NHP2, MTERF1, RARS1, NFE2L1, NFATC2IP, TRMT44, GTSE1, CPSF7, TMUB1, ADH5, NCAPH2, POM121C, DCP1A, RNF123, CCDC25, NUP43, EARS2, ZNF830, GMCL1, AREL1, DTD1,
DYNLRB2, HDLBP, CPSF6, FARSA, MON2, ZBTB3, ADPGK, ABCD4, DRC4, EIF4EBP2, CBR4, SMCHD1, TAF13, ELP1, VWA8, AFTPH, GTF3C5, PSMC3, ZNF815P, KIAA0825, ZNF502, CEP41, MRPS21, SMNDC1, PPP2R3C,
RABL3, MAGEF1, TOMM20, MRPL33, XRCC5, BMS1P4, IFT88, RABEPK, ALG12, CSNK2A1, PMS2, PUS3, MED8, TMEM223, RECQL5, TGOLN2, GPALPP1, IFT70A, TMEM147, WDR24, CFAP53, POGZ, SRFBP1, SLC39A9, MED29,
ZNF177, RALA, DUS1L, CBLL1, ADCY6, TFAM, EIF2B1, GHITM, PYROXD2, PAN2, ZSCAN32, NUB1, TGIF2, RECQL, SFT2D1, METTL2B, CHMP4B, GMFB, AK2, SEPTIN10, CEP192, CRADD, ATG16L1, ZNF333, VMA12,
ZNF224, ADCK1, BCL2L13, CYB561A3, FAM174A, BTG1, SYNJ2BP-COX16, SMG5, SLC60A2, HARS1, EXOSC6, WFDC3, POLR2J4, SHQ1, CFL1P1, TMEM60, NEDD1, SMARCD1, RABGEF1, RAB1B, ZNF138, MTX3, TAF1D, NUDT1, NOP53,
NDUFS8, TATDN1, PYCR2, MRPS10, MAGEA12, PIH1D2, TRMT10B, ADPRS, ZNF284, ZNF180, HUS1, NUP155, UBA6-DT, INO80E, MINDY1, THRAP3, DNAJC9, EME1, POLR2D, TTI1, MRPS26, MCRS1, TYW1B, VPS4B, PDF,
ZNF174, ANTKMT, DDOST, APLP2, CLUHP3, CCDC15, ZNF816-ZNF321P, ZNF841, SNF8, EFL1, MED15, SBNO2, PHOSPHO2, SERP2, ZNF669, MRPL30, KDM2B, ACBD3, DDX39A, TUSC2, CUTA, GPAA1, PNPLA4, PLRG1, DPCD,
SYAP1, ZNF461, DFFA, RPP14, DVL3, ATXN2, BIRC6, DCLRE1C, PDE12, ZFP37, GALK2, ZNF767P, CWC22, STK16, PSMA3-AS1, WRAP73, TPRKB, CEP55, THAP6, POLR3GL, WDR90, CCDC22, HEATR1, KATNIP, SLC25A46,
ZBTB26, BORCS5, TTF1, ZNF778, FNBP4, RAB5A, DNAJA1, ZNF552, RPL31, PHRF1, ZSCAN9, TOMM22, PDCL3, SLC35F5, ZNF708, SSRP1, RNF20, RAD1, MOSPD2, RMND1, ZNF451, RPL39, TMEM222, TARS1, POLDIP3,
BACE1, XPOT, SEC23A, AFG2B, PPP4C, METTL13, PIGC, MED11, FSIP1, RPIA, TMEM101, CENPP, SENP3-EIF4A1, STX18, RPS13, SNRNP200, PRPF31, NICN1, FBXW2, WDR48, CIAO2B, ELMOD2, TMEM126A, CEP83, ZNF525,
SAMD15, PSMD6, ZNF227, ALAD, XPO5, GDAP1, RPS10, EIF2AK1, TECPR1, FKBP1A, GUSBP4, GATB, DHX57, TFG, POM121, SNRNP40, KYAT1, KIF15, SUB1, TKFC, UBA2, COA4, KRABD4, ERBIN, SNRPA1,
DNAJC11, KIF14, RACK1, DZIP3, GNPTG, EMG1, AGBL2, TRMT2A, TIPRL, CCNC, HEMK1, NDUFB7, KARS1, AKIRIN2, SLC25A53, RPS26, MRPS27, RPS10-NUDT3, LAP3, PAFAH1B2, NAA20, HERPUD2, NDUFAB1, NAA35, KCTD18,
INPP5K, FAM111A, ZNF587, WDR7, XRCC4, APEH, TMEM175, CSTF2, EMC4, KLHL28, ZNF513, MIR4515, PLOD3, AUP1, CUL9, DPP9, RB1CC1, LZTFL1, TNKS, TBC1D15, PSMD9, DHODH, QARS, CLN3, KIAA0319L,
ERP44, MRPS18A, POLR2J, MIR4734, UCK1, PEX7, ZNF780A, CIAPIN1, CIRSR, RPS7, ZNF251, WDR53, SNHG20, SLIRP, CHUK, POLL, RBM34, DCUN1D5, CCNB1IP1, TACO1, STRAP, EP400, ZNF543, SART3, PARK7,
AGGF1, ZNF335, FIP1L1, EXOC1, PIBF1, UEVLD, KCTD5, IFT81, MAGEA10, EAPP, CAPZB, G6PC3, PMPCA, VAC14, TRAIP, RAD50, ZNF132, ZNF100, ST20, ACOT8, MANSC1, VIRMA, USP11, DPAGT1, BBS10,
TMEM128, SRRT, NSL1, COMMD2, COX17, RFC3, ITFG2, KLHDC2, ZFP3, ZNF562, NDOR1, COG3, COQ9, ZNF805, BDNF-AS, PAFAH2, IDH3B, ZNF718, PSMC3IP, ADAT2, OGFOD2, PRPF8, ALG10B, ZNF84, ORC3,
SIPA1L3, IDUA, PPHLN1, RCHY1, ZNF506, RPS11, GCC1, RPL39L, ZNF572, SLC12A2-DT, EIF4A1, CALR3, POLQ, POFUT2, UBL5, STRIP1, RNMT, DCAF16, ARV1, ZSCAN20, RPS6KC1, DDX19A, GPATCH8, NTHL1, PAXBP1-AS1,
SART1, CENPH, TMEM35B, GOLGA5, ZSCAN16, RPRD1B, THOC2, ZNF621, AKT2, ZKSCAN3, RAD18, DRC7, TMEM161B, NOSIP, LMAN2, LENG1, STK38L, COQ10A, LTO1, TBCE, ZNF362, RRP15, ZNF665, CNOT8, UBXN6,
NFX1, PSMC4, PTPN23, PUS1, HSPA14, COX16, CTU1, GLB1L, SEC23IP, PPIH, RPL30, TEX22, TRAPPC2, PPRC1, FDPS, ERGIC1, BLM, GOLM2, RAB11B, ZBTB37, EIF3H, TRMT10C, HELQ, MAPK1IP1L, CPSF1,
NME1-NME2, EXOC7, ZNF738, GOLGA7, EMC3, SLC4A2, LRRC8A, TMF1, AQR, GCC2, CPD, TM9SF1, AGO3, WDR43, VPS53, TYW1, FNTA, NAXD, ZNF770, SDHAF2, SAP30BP, NUDT5, FN3KRP, ATP13A1, RPS3,
BAK1, NOL6, OTUD7B, TBCC, NUF2, CNST, STX16-NPEPL1, ELAC1, SF3B2, TRIP4, COPE, FAM114A2, PWP2, PSMD4, ZNF23, SNHG8, PNPT1, SEC61G, PIGY, CAP1, NDUFB5, FAM168B, NAA10, ZNF443, ZNF142,
PRKCSH, IMPACT, HINFP, ZNF776, DNAI7, ZNF417, DCDC1, VPS37B, MIMS1, ATG4A, FANCD2, RPLP1, CBX8, CWC25, SPHK2, STK4, ZNF517, ZNF225, ZNF493, EFCAB11, ZSCAN23, MMAA, GFM2, RING1, SEC24A,
MYL6B, RBM45, CSAG1, ATP5ME, SF3A2, DHRS11, COQ8B, VTI1A, ZSCAN25, NDUFS3, PIH1D1, ATXN10, POLR3C, HIF1AN, DDB1, ITFG1, GTF2H1, BCS1L, UTP23, SSR3, ALKBH1, ZFAND4, TUBGCP6, TTC14, MOGS,
AMD1, BCAT2, PRPF4, RHOT2, WASHC5, SHKBP1, GPS2, TTLL1, NPRL2, SLC35E3, EIF1B, RPS3A, IFT46, TTC23L, PRDM4, CCDC71, FASTKD4, ZNF785, FANCM, KIAA1143, UBE2V2, TIMMDC1, MTFR2, LAS1L, LRRCC1,
MPHOSPH10, ZKSCAN4, RNF185, LARS1, THADA, AADAT, YWHAB, NOC3L, VPS37C, ATF6B, EMC8, ACP2, EIF1B-AS1, RPS19, FANCG, CES2, ULK4, PNN, EIF6, DCAF7, ZNF846, POLR2K, DNTTIP1, PIGQ, FRA10AC1,
ASB3, ZNF626, ZNRD2, RGP1, RPL37, IP6K1, GNL3L, GEMIN7, TAFAZZIN, SEC23B, AP2B1, TXN2, RPL26L1, THOC5, UBL7, BBS12, RAB11A, UMPS, RPS27, RPE, CDC26, DMAP1, DNAL1, NOP58, TRIP13,
NDN, PMS1, PIGU, JPX, ETFDH, TENT2, MAP1S, PTRH2, CCDC150, RBM48, TAF1A, LEMD3, RSL1D1, VPS18, THUMPD3, OGG1, ZNF26, ZRANB2, TMED10, ING4, GEMIN8, HIGD2A, LRRC47, ERI2, YIPF2,
VPS33A, SSU72, SH3GL1, YIPF4, MTMR14, RPL27, ATIC, ZNF334, KIAA1586, ZNF121, ARFIP2, ZNF485, DIAPH1, PICK1, SNRPD2, TDP2, TASP1, ASAH2B, CDC16, SNRPA, CD2BP2, KIN, PEX6, TRO, ZNF875,
FUCA1, METTL18, TMEM9B, UBA52, CCDC47, ETFRF1, TXNDC17, ETV3, TTC31, TVP23B, COPS7B, CNOT10, BAG4, INTS9, ZNF695, RPL12, SNRPB2, NDUFA1, ZNF396, CAB39L, SPIN2B, SNRPD3, TLNRD1, TMEM102, GFOD3P,
ACOX3, ARIH2, KXD1, CCP110, NSD3, SIRT7, DIAPH3, THAP7, VPS11, PGAP3, SEC31A, PROSER1, TSC2, METTL25B, MCPH1, UFM1, RPL8, STX18-AS1, MARS1, TSC22D4, MCAT, INO80B, DPY19L3, ZNF85, GIT2,
MUL1, TMEM115, GLYCTK, VTA1, ERLEC1, CPAP, MAGED1, PLEKHM3, PSME3, IFT56, FYRD1, ZMAT3, RPL24, ZMPSTE24, SPIN3, TFB2M, WDR1, ZNF2, CCNH, ZNF213, MRPL20, ACAD11, CCZ1, TIMM10B, PCED1A,
GATAD1, NUDT21, NMNAT1, FUZ, URM1, MDM4, CCDC82, EAF1, PYGO2, TIAL1, SF3A1, SELENOK, SP140L, KLHDC3, TPD52L2, METTL2A, MRPL47, TIMM8A, PPP2R5E, APOM, BBS4, RAMAC, ZPR1, UQCRQ, NSMCE2,
RNASEH1, E2F4, ANAPC4, ZNF573, LRRC49, SLC35A1, DCAF11, ALG8, FAM149B1, BLOC1S4, ZC3HC1, TMEM234, RPL34, ADSL, ZNF101, MDH2, HIBCH, NSMCE1, RPA2, HM13, RPLP0, LRSAM1, AKR1A1, KTI12, SHARPIN,
POT1, NR1H2, SDHC, SURF6, NIT1, TMBIM6, CCDC77, MIR3655, RBM19, RNF25, GSPT2, TAF12, WWP2, SLC75A1, PTBP1, IPO4, ABITRAM, RNF167, ALG14, RIC3, ACBD5, SPAG8, RPL35, ASB6, EIF3M,
METTL6, ATP6V0A2, VMA21, CCT6A, YJU2, ATP6V1E1, ZWILCH, NPLOC4, COX5B, TAF1, ZKSCAN7, BLOC1S5-TXNDC5, UBE2L3, TMEM185B, SEL1L, PRIM2, EDC4, GLI4, ARFIP1, NME1, MFN1, MCM5, DEPDC4, SIRT2, URB2,
TOPORS, RNGTT, ZRSR2, ITPA, SRPRA, ZNF799, RAB12, PMPCB, BTBD1, RSBN1, DHX34, NCK1, DRG2, STOML2, COQ7, LRWD1, AGPS, UBE2V1, GORAB, VPS72, UBE2F, FAM86HP, NUDT13, SWT1, COPS9,
ZNF143, UBE2D1, MRPL1, POLR2M, TRAFD1, ZNF581, IPO8, KRT10-AS1, ZBTB49, SRSF4, IGHMBP2, CCDC40, DCTN3, DDX55, ZNHIT2, SDHD, DGUOK, DTYMK, TWF1, ZNF593, B3GAT3, ISY1-RAB43, NSUN5, HARS2, PRKAB1,
RNF113A, PRAME, NOP10, ZNF234, BOLA1, PDCD7, SCAND2P, CLTA, PARL, RAB7A, YAE1, CDK7, DDX50, CDK11B, GNAI3, PEX3, GUSBP1, ZNF622, MRPS31, TEX10, GARRE1, EFCAB7, STYXL1, UBE2F-SCLY, AAMP,
ZNF680, ZSCAN12P1, MED20, NAA38, DNAJC24, HAUS6, ETAA1, PHB2, GPATCH2, RPF1, AIMP2, EDC3, ERLIN2, FEM1B, SLC25A3, TAF5, RNF181, TRMT13, OBI1, KRR1, NEK9, GPATCH11, PDSS1, ASCC2, DHX30,
DNAJB14, POP5, SLC25A32, ZNF585A, PSMB4, TLN1, RPL23AP53, SLC38A9, NDUFB9, SPSB2, PIK3C3, SLC38A12, ZNF691, KIF23, ZNF397, PSMD10, NECAP2, METAP2, RPL37A, POLA1, MIR3928, MED4, ZKSCAN8, DDX23, XKR5,
MAP3K11, IKBKB, RTCA, PPIL4, NUBP1, GOSR1, RNF44, TM9SF2, ING1, LYAR, CTTN, SCNM1, INO80B-WBP1, ENTPD3-AS1, FBXO38, COASY, IREB2, TSTD1, COX4I1, COG1, NSUN6, DPM3, RAD21, MIR3610, SLC33A1,
MIR658, AP4E1, RPL13A, TRAPPC8, LETM1, DLST, PPIB, CEP135, NBR2, RNFT2, TMEM68, AKAP17A, BIRC2, ZFP14, SAAL1, ZDHHC7, CRK, HSPBAP1, PDS5A, DPH2, ADO, RB1, STAG3L4, CCT5, KIF3B,
NGRN, ZNF605, CHCHD3, GALE, SMPD1, ATP6V0D1, MTG2, DHFR, FAM120AOS, CENPL, ZNF470, FGF14-IT1, POLR2B, ECD, IMPA1, RSL24D1, YTHDF3, TMEM167A, ZBED11, UNC45A, DCAF17, TAB3, ZNF816, DXO, PGBD1,
PSMC1, HMGXB3, YRDC, RPS21, TGS1, GSTO2, ZDHHC6, HIGD2B, MIR611, BRCA1, ZNF684, MRRF, PPM1G, FAU, MRPL13, SGO2, FAM32A, CFDP1, NDUFA2, MYO19, PMS2P3, CFAP36, RPL28, PCCA, VPS33B,
SARS2, CARD8, SUGT1, RPL23, ELOF1, URB1, WDR93, AP1M1, IVNS1ABP, DISP1, ZNF677, ZNF747, TOB2P1, GPS1, TSG101, ATP5MK, PPIL2, PLPBP, ZNF551, ZNF625-ZNF20, BFAR, APBB3, SLC25A17, NUS1, MAF1,
ZNF230, KRT8, DDX20, STOML1, TEFM, MLF2, FANCL, SUMO1, HNRNPA1L2, AGPAT4, ZNF343, COQ10B, ANKRD54, AAAS, NT5C, AGK, SNAPIN, TMEM203, WDR35, TMEM67, C2CD3, TAF2, GNPDA2, ZNF222, DZANK1,
NKAPP1, UNC50, RIOK1, GPATCH4, TMEM179B, LTV1, EXOC3, TOP3A, UBXN2B, CELF1, PGK1, PPP2CB, MINDY3, PDCD2, ZNF441, NOL8, CIAO1, SLF1, MRPL58, UBE4A, ZNF266, INTS11, EXOC4, YIPF5, MCL1,
SELENOO, GOSR2, ZNF160, APTX, SLC35A3, MRPL50, ASTE1, CYFIP1, CEP164, PEX26, WDR25, ZSWIM6, CTNS, MRPS23, TAF11, RSAD1, ZNF749, POLH, PDAP1, CDKL3, MLX, GSTCD, TSC1, ZNF740, KDM5A,
SDHB, CSTF3, ZSCAN21, ZNF317, SCRN2, MICOS10, MAGEC1, IK, NUP160, SZT2, USF1, SIKE1, ZNF324, ZNF792, ZNF674, ZNF175, BCLAF1, TRAPPC6B, COPS5, RPS6KB2, ZNF221, ARMC7, DNLZ, G2E3, RBAK,
CDCA5, ZNF625, DHX8, MED18, CREM, LMNB2, TYW5, PAAF1, ZNF829, ABRAXAS2, TRMT1, NLRP14, INTS4, ZFP41, MIR1539, SMC2, CHERP, GHDC, ZNF430, SRBD1, TRMT6, MIR4453HG, NPM3, EDF1, COMMD4,
ZBTB48, ARHGEF18, RPL32, RBM8A, STX16, PTK2B, FKBPL, CRLF3, ZC3H13, GTF3C6, METTL3, FAM8A1, RRP12, SH2B1, FRG1, SAP30L-AS1, MARCHF6, TBC1D7, TXNDC9, MOAP1, JKAMP, ZNF726, ZNF772, GTSF1, CEP89,
PKIB, SNX19, EME2, EPN1, MAP3K7, DDX19B, CDK5RAP1, XPNPEP3, PIP4K2B, NECAP1, LEPR, NDUFB6, LYSMD1, MCU, MAP3K13, CD46, DELE1, TUBGCP4, YBEY, KDM5C, MCM8, ATP5F1E, HSPE1-MOB4, SRP54, TRAPPC1,
COMMD6, WDR55, MMUT, TMEM208, ZNF568, VCF2, CRTC2, MIGA1, MELK, LEPROTL1, YWHAZ, ORMDL2, LLPH, CARS1, SVOP, ZNF16, DHX36, TERT, MARF1, WDPCP, CIAO2A, NOL7, SEC14L1, ZNF112, ZNF548,
ZNF44, PRKAG1, ALG11, TBC1D13, MGAT2, ZNF408, LSM3, ARFRP1, YJU2B, SRSF1, SUCLG2, ZFP62, TMED2, VMP1, WBP11, ZNF586, ZNF416, DCAF10, SETDB1, E2F8, NDUFA13, SSR2, TCEA1, MRPL52, TOP3B,
ZIK1, SYNJ2BP, CTR9, SPPL2A, ARHGEF1, XPC, NIF3L1, SRP14, EXOC2, SYS1-DBNDD2, RPS15, ZNF155, DET1, TOR1AIP2, AP1B1, USP38, TMEM186, EEF1B2, ACYP1, RPL26, DHDDS, CDK11A, DUSP6, RLIM, THAP1,
DMTF1, LARP4, ALKBH2, DNAL4, SENP2, DDX18, SMARCD2, TIMM8B, EXD3, ZNF214, MARK3, ZNF580, ACSF3, FBXL14, RER1, ABHD13, BCDIN3D, NEMP1, NRDC, CLP1, SURF2, PDCD6, MAGEH1, MED10, DCTD,
ARL8B, DOCK10, ERCC5, CSNK1G3, PIGL, CLEC16A, ACAD10, SPC25, ZNF530, STAT1, WDR37, FBXW9, NAT9, TBC1D19, UTP25, YIPF3, STK11IP, HSBP1, THSD1P1, GOLGB1, ZNF431, HPD, OPA1, SNRNP27, PSMD7,
SCARNA2, NSUN3, TBCEL, TMEM109, MRPS12, SPRED2, VCF1, SNU13, RRP8, ZNF256, CGGBP1, BTD, ZNF268, PGBD4, SETD6, ATXN1L, TECPR2, EIF2B2, RFESD, ZNF511, NCBP2, RPS16, PPIE, ZNF264, MLYCD,
GCN1, PDZD11, YIPF1, PIGG, TIMM10, AKAP10, INTS5, BAG5, CENPQ, CDK4, TXNL1, ZNF780B, TAF7, PDPK1, TGIF2LX, ABHD17A, ASB1, KIAA0753, ISY1, CWC15, SDF4, ZNF660, MRPL44, SPTLC2, ZCCHC9,
UGGT1, NDUFS1, MYBBP1A, NUP214, DYNLT2, NUDCD3, EIF3I, PRR14L, GPR108, RAB8A, KHDC4, FBXL18, EIF2A, ZNF239, MIR4519, GTPBP4, MRPL3, NKAP, ZNF229, ITGB3BP, TRMT1L, BRAP, SMUG1, POP4, HAX1,
WDR73, SHC1, AARSD1, ZNF223, METTL9, PPID, FICD, CINP, WIPF2, TATDN3, ZNF135, HGS, ZNF512, FEN1, TRMT11, TIMM17A, TDP1, SRP72, ANKEF1, RPF2, PFDN5, RPS6, METTL14, ZDBF2, SEM1,
ZNF17, MDH1, C1QBP, MFAP3, MADD, RFC5, IFNGR1, SLC37A3, IFT43, ACOX1, ZNHIT3, LONP2, RPL18A, WASHC3, ZNF285, BBS1, SPTY2D1, SDSL, ESCO1, UTP14A, ZNF808, MIF4GD, GUK1, ZNF202, SCAND3,
TTC1, PSMD8, ARB2A, VCPIP1, RP9, RPL19, ZNF620, ZNF7, MAP2K1, NDC1, RNU11, DTWD1
